# delta beta-thalassemia

Organism: Drosophila melanogaster
Source: Alliance of Genome Resources disease annotations
Evidence codes: IEA electronic annotation

A beta thalassemia that is characterized by decreased or absent synthesis of both the delta- and beta-globin chains, which leads to a compensatory increase in fetal gamma-chain synthesis. This disorder results in a microcytic anemia that is clinically mild.

Associated genes (1):
- glob1 (globin 1): implicated via orthology, IEA based on HBB (Hsa), HBG1 (Hsa), HBG2 (Hsa)

Identifier: DOID:0080773
Synonyms: delta/beta thalessemia; DELTA-PLUS-THALASSEMIA
Parent terms: is a autosomal dominant disease; is a beta thalassemia; is a Delta-Thalassemia
